# STAT6 (signal transducer and activator of transcription 6)

Organism: Homo sapiens
Source: ChEA3 tissue library, cervix
Content: genes co-expressed with the factor in samples of this tissue

Co-expressed genes (300):
CSK, GNA11, QSOX1, ZFAND3, GRK2, STXBP2, BRPF3, TOLLIP, LRP10, SEMA4B, MARK2, PLD2, ELF4, SNX8, DVL3, NIBAN2, CST3, EPS8L1, A4GALT, RALGDS, TRIM8, MINK1, JUP, RHOC, CTDSP2,
DAB2IP, TCEA3, LRP3, TRAM2, TRIM29, PKP3, MOB2, PDK2, PLXNB3, GNB2, NHSL3, LASP1, TNK2, PPP1R18, UBALD2, ZBTB7A, GPSM3, SH3GL1, RAB11B, PGAP3, S1PR4, CAPN11, TAX1BP3, PFKL, RXRB,
PHC2, ARL8A, SLC2A1, AC004951.5, AGPAT3, PIAS4, TSPAN17, DDR1, CDC42EP4, GRAP2, CLDN4, GAK, BTBD2, KDM2A, FBRS, IKBKE, FCHSD1, HMGA1, AQP3, CYP2S1, LPIN3, FOXN1, RGS14, NAB2, DMTN,
AP2A1, TBC1D9B, PIM1, UPF1, CNOT12, PRKCD, MICALL2, PTPRF, DTX2P1, ZNF219, PRRC2A, EPS8L2, PML, ABTB1, GATA6, CTSD, PLXNB2, SNX33, CTTN, PPP2R5B, LMNA, ZMIZ1, CDC42BPG, CHMP4B, TBC1D10A,
PIAS3, MAPKAPK2, PTP4A3, PITPNM3, ZBTB4, AC004985.12, CDH4, DUSP7, KMT2B, CH507-9B2.1, GIPC1, TNFRSF1A, LRP1, ZDHHC1, TBC1D13, BCL9L, CCHCR1, PLEKHN1, SLC37A1, SEPTIN9, TNFRSF25, CSNK1G2, TRADD, AL513122.2, HPCAL1,
ARHGEF1, ZMIZ2, TWF2, DOK1, MAP2K2, SHKBP1, DYRK1B, NFIC, DNAJC5, LTB4R, LTBP4, VSIR, NR1D1, ARHGEF11, EPDR1, ILRUN, REN, ANO9, PMF1, ARHGAP1, SCAMP2, CEP170B, CHMP1A, RHBDF1, CRYBG2,
CASZ1, RRBP1, BAP1, SCAF1, VPS37C, ENKD1, PTK6, PXN, PREB, RARRES2, ELF3, WDR45B, PLEKHG5, TMEM79, BAZ2A, ZFP36L2, ESAM, EMC10, ECM1, PIP5K1C, CALB2, RAB11FIP5, APOBEC3C, PRR12, SEPTIN8,
RAB35, PRMT2, PSKH1, NBL1, PHF2, SPSB1, PTPN23, CYB5R1, MKNK2, SAMD4B, PLD3, ZNF282, EFNA3, KLC2, DOT1L, PPDPF, MAN2B1, RAB5B, LTK, NOG, PLEKHM2, TMBIM1, PITX1, CDCP1, ALS2CL,
TNFAIP2, IZUMO4, MED16, ACTR1B, NUMBL, ZNF784, ZAP70, RASA3, SPATC1L, GDE1, SP6, HLA-A, CAPNS1, MBD6, ST14, KIF3B, RP13-104F24.3, PPP6R1, CD81, ABR, PRKD2, RP4-669L17.8, ZBTB7B, CENPB, HRAS,
SIRT6, NCOR2, CLIC1, CAPN1, CYB5R3, ATN1, PDLIM4, MEX3D, ABHD2, ZBTB7C, TLE5, SMPD1, ORMDL3, UNC93B1, ZNF385A, SLC8B1, CCDC120, CAPG, LIMK1, ARHGAP23, PMF1-BGLAP, EEIG1, DTX2, RAB5C, TRBJ1-6,
DPP9, S100A16, PEA15, SLC41A1, VAMP2, WASF2, TSC22D4, LLNLF-176F2.1, IQSEC2, TAOK2, OGFR, ARHGEF5, ATG13, RARG, CCS, TRBJ1-5, KIAA0930, ZNF592, HDAC7, ZNF185, WDR1, PACS2, HAS3, AKT1, PRKCSH,
FBRSL1, TLX2, NOL3, FOSL2, ENO2, LOXL2, PTPN18, FOXE1, PPARD, ZNF775, BAG6, XYLT2, IGLV7-43, UBA7, LPAR2, SP2, GDI1, TAGLN2, LMTK3, RRAS, RP11-1094M14.8, AMN, KDM4B, TPP1, AP2M1
